microRNA set: GO0002064 epithelial cell development
Species: Homo sapiens
Database: miEAA, miRWalk GO mature

microRNAs (19):
hsa-let-7d-5p, hsa-miR-1-3p, hsa-miR-122-5p, hsa-miR-124-3p, hsa-miR-128-3p, hsa-miR-155-5p, hsa-miR-15b-5p, hsa-miR-16-5p, hsa-miR-18a-5p, hsa-miR-197-3p, hsa-miR-203a-3p, hsa-miR-21-5p, hsa-miR-23b-3p, hsa-miR-302b-3p, hsa-miR-484, hsa-miR-615-3p, hsa-miR-9-5p, hsa-miR-92a-3p, hsa-miR-98-5p
